AQ-RA 741
Homo sapiens, Probes & Drugs

Targets (10):
- DRD1 (dopamine receptor D1): biochemical pActivity 6.13
- TMEM97 (transmembrane protein 97): biochemical pActivity 5.88
- CHRM1 (cholinergic receptor muscarinic 1): antagonist; biochemical pActivity 7.35; cellular pActivity 7.42
- ALOX15 (arachidonate 15-lipoxygenase): biochemical pActivity 4.5
- CHRM3 (cholinergic receptor muscarinic 3): antagonist; biochemical pActivity 7.25; cellular pActivity 7.1
- GPM3: biochemical pActivity 6.8
- DRD5 (dopamine receptor D5): biochemical pActivity 5.73
- CHRM4 (cholinergic receptor muscarinic 4): antagonist; biochemical pActivity 8.0; cellular pActivity 8.14
- CHRM5 (cholinergic receptor muscarinic 5): antagonist; biochemical pActivity 6.95; cellular pActivity 5.99
- CHRM2 (cholinergic receptor muscarinic 2): antagonist; biochemical pActivity 8.4; cellular pActivity 8.3
